microRNA set: positive regulation of cell proliferation involved in heart valve morphogenesis (GO:0003251)
Species: Rattus norvegicus
Database: miEAA, GO Annotations indirect mature

microRNAs (2):
- rno-miR-29a-3p
- rno-miR-146a-5p
